Organism: Homo sapiens
Source: MSigDB 2026.2.Hs, GO biological process

Members (36):
URI1, GPSM1, SERPINB1, SH3BP4, PLIN5, ARPP19, LRCH1, SERPINB8, ECM1, FETUB, CHP1, CRB2, MAST3, EPPIN, DAB2IP, LRRK2, CR1, TMED2, EPM2A, RRP1B, TIMP1, ARL2, TIMP2, GNAT1, PLXNB3,
ATP5IF1, RCC2, SERPINB13, KLRK1, MMP2, KLRC4-KLRK1, USP17L2, SPOCK3, RASA4, FICD, ARFGEF1

Set: GOBP_NEGATIVE_REGULATION_OF_HYDROLASE_ACTIVITY
negative regulation of hydrolase activity
Exact source: GO:0051346
